# Respiratory syncytial virus bronchiolitis

Organism: Rattus norvegicus
Source: Rat Genome Database disease ontology annotations
Evidence codes: ISO sequence orthology

Bronchiolitis caused by infection with respiratory syncytial virus.

Genes annotated directly (1):
- Gc (vitamin D binding protein): susceptibility, ISO PMID:24447085

Identifier: DOID:9009420
Synonyms: RSV bronchiolitis
Parent terms: is a respiratory syncytial virus infectious disease; is a Viral Bronchiolitis
